# ATP-activated inward rectifier potassium channel activity

Organism: Rattus norvegicus
Source: Gene Ontology annotations
Aspect: molecular function
Evidence codes: IDA direct assay; IEA electronic annotation; IMP mutant phenotype; ISO sequence orthology

Enables the transmembrane transfer of a potassium ion by an inwardly-rectifying voltage-gated channel, where the inward rectification is due to a voltage-dependent block of the channel pore by ATP. An inwardly rectifying current-voltage relation is one where at any given driving force the inward flow of K+ ions exceeds the outward flow for the opposite driving force.

Genes annotated directly (3):
- Kcnj8 (potassium inwardly-rectifying channel, subfamily J, member 8): enables, IDA PMID:17097686; IDA PMID:7890693; IEA; ISO
- Kcnj11 (potassium inwardly-rectifying channel, subfamily J, member 11): enables, IMP PMID:15163199; IDA PMID:17097686; IEA; ISO
- Kcnj1 (potassium inwardly-rectifying channel, subfamily J, member 1): enables, IDA PMID:7611454; IDA PMID:7680431

Identifier: GO:0015272
Parent terms: is a inward rectifier potassium channel activity
